# osteogenesis imperfecta type 17

Organism: Rattus norvegicus
Source: Rat Genome Database disease ontology annotations
Evidence codes: ISO sequence orthology

An osteogenesis imperfecta that has material basis in mutation in the SPARC gene on chromosome 5q33.

Genes annotated directly (1):
- Sparc (secreted protein acidic and cysteine rich): ISO from OMIM; ISO from ClinVar PMID:25741868

Identifier: DOID:0110338
Synonyms: OI17; osteogenesis imperfecta type XVII; SPARC-related condition
Parent terms: is a autosomal recessive disease; is a osteogenesis imperfecta
